one-carbon metabolic process
Danio rerio, Gene Ontology annotations

The chemical reactions and pathways involving the transfer of one-carbon units in various oxidation states.

Identifier: GO:0006730
Synonyms: one carbon metabolic process; one carbon metabolism; one-carbon metabolism; one-carbon transfer metabolic process; one-carbon transfer metabolism
Parent terms: is a small molecule metabolic process
Child terms with annotated genes: tetrahydrofolate interconversion (5)
Aspect: biological process
Evidence codes: IEA electronic annotation

Genes annotated directly (2):
- aldh1l2 (aldehyde dehydrogenase 1 family, member L2): involved in, IEA
- mthfd1a (methylenetetrahydrofolate dehydrogenase (NADP+ dependent) 1a, methenyltetrahydrofolate cyclohydrolase, formyltetrahydrofolate synthetase): involved in, IEA

Further genes annotated to more specific terms (4):
- mthfd1l (methylenetetrahydrofolate dehydrogenase (NADP+ dependent) 1 like)
- mthfd2l (methylenetetrahydrofolate dehydrogenase (NADP+ dependent) 2 like)
- mthfr (methylenetetrahydrofolate reductase (NAD(P)H))
- mthfs (5,10-methenyltetrahydrofolate synthetase (5-formyltetrahydrofolate cyclo-ligase))
